Transcription factor: HSF5 (heat shock transcription factor 5)
Species: Homo sapiens
Database: ChEA3 tissue library, osteoblast
Content: genes co-expressed with the factor in samples of this tissue

Co-expressed genes (300):
RP11-718L23.1, RP11-710M11.1, TRIM62, INPP5F, KRT17P7, ZNF561, CTD-2272G21.2, RPL7P32, PCDH7, AC092578.1, FAM74A3, RP11-328L11.1, RP11-510I21.1, RP11-576N17.4, RPL21P41, RPL39P40, STSP1, MTCO3P21, KB-1907C4.2, L34079.2, RP13-488H8.1, RP11-56H16.1, LL22NC03-22A12.9, RP11-277J24.1, AC112220.2,
XXYAC-YM21GA2.1, TRGV9, KRTAP19-3, BGN, CMTM2, RNF121, MESTP3, GALNT10, PCDHA6, RP11-561B11.2, RP11-172C16.4, MTND4LP22, RP11-84O12.2, FILIP1L, RPL21P11, RP11-359H3.4, TIPE2, FNBP1L, HSFY2, MTCO1P55, PHLDB2, AC005539.2, OIT3, PRSS35, B3GAT3P1,
RP11-557F20.2, TARDBPP2, BNIP3P9, ZNF630, KBTBD13, RP11-366M4.17, SAP18P2, ZSCAN1, TMEM217, ROR1, EOGT, RP11-325E14.2, PALLD, DPRXP2, RP11-361M10.3, CTD-3051L14.13, ZNF235, PABPC4L, VCPKMT, RP11-555K12.2, THBS3, RP11-288C17.1, CTC-503J8.2, RP11-439I14.1, RP11-33E24.3,
ZNF154, STK38L, UQCRBP3, RP11-77G22.2, CDKN2B, CTA-221G9.10, ABC7-42404400C24.1, AC084121.14, RPL21P38, RP11-203I16.7, TRAF5, SFT2D3, PDLIM7, ZSCAN9, AKAP5, RP11-419C19.1, PCDHA3, TFAP2B, KRT17P4, SFRP2, MED15P8, RP11-346E8.1, AC109829.1, RP11-428G5.1, RP11-325K19.6,
PCDHB15, RP11-451O18.1, RAB28P5, RP5-1099C19.2, ADAMTS12, PPP1R15B, OR5B12, RP5-1042K10.12, WARS1P1, DAAM1, IL27, NF1P8, CYP2R1, PPP6R2P1, ZFP69B, RPS2P7, KRT18P3, RP11-20I20.1, RP11-347C12.8, RP11-365O16.5, N4BP1, TGFB2, RP5-1056L3.3, RPL7P2, MTND4LP7,
AC079809.2, AP000619.5, TES, RP11-572M11.2, CTB-158E9.2, AC010091.1, SNX18P4, RP11-63A23.2, POGLUT1, CENPUP2, C17orf107, ZKSCAN7, KRTAP5-1, FAN1, SCN9A, TAS2R10, ST6GAL2, FOXB2, PRICKLE1, KLHL4, RP11-589M4.4, RP11-250H24.6, RP5-884C9.3, RANBP17, CDC27P2,
CD200, DPYSL3, CTXN1, RNF41, NDUFB1P2, EXD2, E2F6P4, MESTP4, EDIL3, IFNGR2, CACNA1H, ZNF354A, SUPT20H, MCU, CMTM3, MEI4, LUZP2, BMP1, LOXL1, FHL1, DPRXP6, PGM3, RP11-38O23.3, PRAG1, GDI2P2,
RASA4CP, FABP5P14, SGPL1, AC073310.4, CFL1P5, OVCH2, PHB1P9, RAP1GDS1, TDRD9, LYPLA2P1, POSTN, ITGAV, LRRC4C, HERC2P11, PCDHB14, FAM50B, IL21, RP11-432B6.3, MEST, SSPN, LRATD2, ZNF287, TRO, OR2AO1P, AMMECR1L,
PLEKHG2, RP11-86K22.1, TNFRSF25, SLC25A5P3, ZNF45, ASPN, KIAA1755, DMRTC2, CICP16, CHAC1, FNDC9, RP11-347C18.4, RP4-800M22.4, ZNF711, KRT37, ZNF419, HENMT1, SKIL, CPE, SPEG, RP11-219A15.1, PXDN, IGFBP7, PKNOX2, RPL5P32,
RNF207, RP11-601I15.1, AC092646.2, ITGA4, GPHB5, FBLIM1, RPS17P14, ZNF420, RP1-199H16.6, TUFT1, RPL32P31, LL0XNC01-138C3.2, CTD-3030D20.1, LYSMD1, CRIPTOP2, RP11-611L7.2, DNAJC19P1, RP11-857B24.2, CAMTA2, SERPINA3, ZFP2, PKDREJ, RP11-47G4.1, RPSAP51, PON2,
LRRC49, RNF217, AC104131.1, MTCO3P29, HERPUD1, CEACAM3, HERC2P10, ZFHX2, RP11-576C2.1, PLEKHG5, CCDC126, DMD, PRSS12, HACD2, HNRNPCP8, MTCO1P5, TMEM165, ZNF140, RP11-302B13.1, PGAM1P2, SPDYE8, LINGO2, AL008723.1, PEBP1P2, LAMB1,
TGM7, DCLRE1CP1, COX7A2P1, ALDH1B1, CLTCL1, ZNF649, RP4-669B10.6, POM121L8P, ADGRL1, ACADL, FAM220A, KCTD9P2, SMARCA1, RP11-775B15.3, ADM2, LAMA5, MFAP2, SLC16A14, RP11-626A5.2, ZNF362, ASNS, CTD-2649C14.1, RP11-803B1.2, ARHGEF2, GPR107
